Set: positive regulation of mitotic cell cycle spindle assembly checkpoint
Species: Homo sapiens
Database: Harmonizome dataset GO Biological Process Annotations 2025
Description: Any process that increases the rate, frequency, or extent of the mitotic cell cycle spindle assembly checkpoint, a cell cycle checkpoint that delays the metaphase/anaphase transition of a mitotic nuclear division until the spindle is correctly assembled and chromosomes are attached to the spindle. (Gene Ontology, GO_0090267)
Link: http://amigo.geneontology.org/amigo/term/GO:0090267
Set type: biological process
Association: gene-biological process associations from curated gene annotations
Measurement: association by literature curation

Genes (11):
- AURKB (aurora kinase B)
- BIRC5 (baculoviral IAP repeat containing 5)
- CDCA8 (cell division cycle associated 8)
- DYNC1LI1 (dynein cytoplasmic 1 light intermediate chain 1)
- GEN1 (GEN1 structure-specific endonuclease)
- INCENP (inner centromere protein)
- MAD1L1 (mitotic arrest deficient 1 like 1)
- MAD2L1 (mitotic arrest deficient 2 like 1)
- NDC80 (NDC80 kinetochore complex component)
- TPR (translocated promoter region, nuclear basket protein)
- XRCC3 (X-ray repair cross complementing 3)
